Organism: Homo sapiens
Source: Enrichr library Rare Diseases GeneRIF ARCHS4 Predictions
Set type: genes associated with a disease
Resource: https://www.ncbi.nlm.nih.gov/gene/about-generif

Genes (200):
NF1, PIK3R2, OBSL1, PKD1P1, HDLBP, POLE, CARM1, PRPF8, PHRF1, NUMA1, CDK16, POM121, NLGN2, SMARCC2, SMARCD1, DOCK1, RERE, SPTAN1, CIC, BAZ2A, MTCL2, SPTBN1, PTOV1, EEF2, DDB1,
TEAD1, TCF20, KDM3B, ADAMTS7, TNRC18, PTPRS, TICRR, UBA1, CKAP5, PTMS, NDST1, ATXN2L, INTS1, LMNB2, SREBF2, MTOR, NPIPA1, GPR107, RP11-958N24.1, HNRNPUL1, DST, KDM5C, GPSM1, TRRAP, PKD1,
MLLT1, CHERP, PTPN13, TNRC6A, GTF2I, SNRNP200, AFF4, CNOT1, MTA1, GBF1, PIP5K1A, TAOK2, HECTD4, HERC2, CABIN1, MEGF8, CNOT12, INPPL1, PRR12, FBXL19, DIDO1, HUWE1, DLG5, SRCAP, ANKRD11,
KHSRP, WNK1, ZNF609, KMT2A, ACIN1, ACACA, TCF3, TRIM28, RP11-1212A22.1, PCNX3, SPTBN2, YLPM1, SAMD4B, CNOT3, SLC12A4, CDC42BPB, SYMPK, PRRC2A, SETD1A, CSNK1E, HCFC1, POGZ, BCAR1, B4GALNT4, PTPN23,
ARHGAP35, ANKRD17, PRRC2B, ZNF629, PLCG1, NCOR2, KMT2B, DDX17, FAM168B, ZC3H7B, ILF3, MAP4, MPRIP, TSC2, PLXNB2, SYNGAP1, SIN3B, EP300, ARID1A, DAB2IP, MDC1, EIF4G3, SMG6, ZCCHC14, TENM3,
SRRM2, MACF1, LARP1, HTT, GTF3C1, NSD2, ERF, TJP1, BTBD2, CAD, UBFD1, FKBP10, UBR4, WIZ, STRN4, PLXNA3, AFDN, ASXL1, MCM3AP, EP400, INCENP, SBF1, ANKRD52, CHD4, SEC16A,
DAG1, ABL1, TRIO, DYNC1H1, SFPQ, DVL3, RAI1, SUPT6H, SCAF1, NACC1, CPSF1, PKD1P6, EIF4G1, AMOTL1, SELENON, HNRNPU, MKI67, URB1, GANAB, SMARCA4, RNF40, WDFY3, KIRREL1, AP3D1, BLTP2,
TNPO2, DCHS1, PTK7, BAG6, ATN1, HNRNPL, POLR2A, NSD1, NEO1, PRKDC, RABGAP1, GCN1, PLXNA1, LAMC1, LRP6, ZBTB12, RPTOR, SPEN, LLGL1, SKI, ZSWIM8, SH3PXD2A, SCRIB, MYH10, ARHGEF17

Gene list: Hennekam syndrome
